Organism: Mus musculus
Source: Enrichr library MGI Mammalian Phenotype 2017
Set type: genes associated with a phenotype

Genes (23):
Akr1a1, Alpl, Col1a1, Col1a2, Creb3l1, Csf1, Csf1r, Ctsk, Fam20c, Fgf23, Glrb, Hax1, Id1, Myog, Phf20, Phospho1, Ppib, Rgn, Slc38a10, Tent5a, Tnfrsf11b, Uros, Zmpste24

Set: MP:0000061 fragile skeleton
